Gene list: p70
Species: Homo sapiens
Database: Harmonizome dataset GeneRIF Biological Term Annotations
Set type: biological term
Association: gene-biological term associations from literature-supported statements describing functions of genes
Measurement: association by literature curation

Genes (35):
- ADAM12 (ADAM metallopeptidase domain 12)
- AFP (alpha fetoprotein)
- CCT2 (chaperonin containing TCP1 subunit 2)
- CIP2A (cellular inhibitor of PP2A)
- CSF2 (colony stimulating factor 2)
- CXCL8 (C-X-C motif chemokine ligand 8)
- FOXO1 (forkhead box O1)
- GSK3A (glycogen synthase kinase 3 alpha)
- IFNA1 (interferon alpha 1)
- IFNG (interferon gamma)
- IKBKB (inhibitor of nuclear factor kappa B kinase subunit beta)
- IL10 (interleukin 10)
- IL12A (interleukin 12A)
- IL12B (interleukin 12B)
- IL1B (interleukin 1 beta)
- IRS1 (insulin receptor substrate 1)
- KITLG (KIT ligand)
- LGALS1 (galectin 1)
- LGALS8 (galectin 8)
- MTOR (mechanistic target of rapamycin kinase)
- NR1I2 (nuclear receptor subfamily 1 group I member 2)
- PAK1 (p21 (RAC1) activated kinase 1)
- POLDIP3 (DNA polymerase delta interacting protein 3)
- RICTOR (RPTOR independent companion of MTOR complex 2)
- RPS6 (ribosomal protein S6)
- RPS6KA1 (ribosomal protein S6 kinase A1)
- RPS6KB1 (ribosomal protein S6 kinase B1)
- RPS6KB2 (ribosomal protein S6 kinase B2)
- TERT (telomerase reverse transcriptase)
- TLR4 (toll like receptor 4)
- TNF (tumor necrosis factor)
- TNFSF9 (TNF superfamily member 9)
- TRIB3 (tribbles pseudokinase 3)
- XRCC5 (X-ray repair cross complementing 5)
- XRCC6 (X-ray repair cross complementing 6)
